microRNA set: cellular response to ionomycin (GO:1904637)
Species: Rattus norvegicus
Database: miEAA, GO Annotations indirect mature

microRNAs (2):
rno-miR-29a-3p, rno-miR-338-3p
